Organism: Homo sapiens
Source: Enrichr library Rare Diseases AutoRIF ARCHS4 Predictions
Set type: genes associated with a disease
Resource: https://amp.pharm.mssm.edu/geneshot/

Genes (200):
ABCD1, ACP5, ACSL1, ADA2, ADAM8, ADGRE2, ADORA2A, AMPD3, ANXA11, AOAH, AP5B1, APOBR, AQP9, ARAP1, ARHGAP27, ARHGAP30, ARHGAP4, ARHGAP45, ARRB2, BCL3, C1QA, C1QC, C3AR1, C5AR1, CCR1,
CCR5, CCRL2, CD14, CD4, CD40, CD53, CD68, CEBPB, CORO7, CREG1, CSF1R, CSF2RB, CTSB, CTSD, CTSH, CTSS, CTSZ, CXCL16, CYBA, CYTH1, CYTH4, DHX58, EFHD2, EHBP1L1, EHD1,
ELF4, ELL, EMILIN2, FCER1G, FCGR2B, FCGRT, FERMT3, FGR, FLVCR2, FMNL1, FTL, FURIN, GAA, GAK, GBP2, GM2A, GMIP, GNAI2, GPR84, GPSM3, GRAMD1A, GRN, HCK, HCLS1, HK3,
HLA-A, HLA-B, HLA-DRB1, HLA-E, ICAM1, IFI30, IFNGR2, IL10RA, IL1RN, IL4R, IRF5, IRF7, ITGAM, ITGAX, KCNQ1, LAPTM5, LCP1, LGALS9, LGMN, LILRA6, LILRB1, LILRB2, LILRB3, LILRB4, LILRB5,
LITAF, LRRC25, LSP1, LYN, MAN2B1, MAPKAPK2, MGAT1, MMP19, MOB3C, MSC, MYO1G, MYO9B, NADK, NCF1, NCF1B, NCF1C, NCF2, NCF4, NCKAP1L, NFAM1, NFKB1, NFKB2, NFKBIE, NINJ1, NOD2,
NPL, NUCB1, OGFR, OSCAR, PARP10, PARP12, PFKFB3, PIK3AP1, PIK3R5, PILRA, PIM3, PLAUR, PLCB2, PLEKHM2, PLEKHO1, PLEKHO2, PPM1M, PPP1R18, PRKCD, PSAP, PTPN6, RAB7B, RAPGEF1, RELB, RHOG,
RIN3, RNF19B, RPS6KA1, RXRA, SBNO2, SECTM1, SH3BP1, SIGLEC1, SIGLEC9, SIPA1, SIRPA, SLAMF7, SLC15A3, SLC43A2, SLC7A7, SMAP2, SPI1, SQOR, STAB1, STAT5A, STAT6, STK40, STX11, STXBP2, TAP1,
TBXAS1, TCIRG1, TFEB, TGFB1, THEMIS2, TICAM1, TLR2, TLR8, TMBIM1, TMEM127, TNFAIP2, TNFRSF14, TNFRSF1B, TNIP1, TOM1, TRAF1, TRIM25, TYMP, TYROBP, UNC93B1, VASP, VAV1, VSIR, WAS, ZC3H12A

Gene list: Granuloma annulare
